# ZBTB46 (zinc finger and BTB domain containing 46)

Organism: Homo sapiens
Source: ChEA3 tissue library, lung
Content: genes co-expressed with the factor in samples of this tissue

Co-expressed genes (300):
PRKG1, PRICKLE2, VWF, AC093724.2, TSPAN9, PGA4, PDPK1, TBC1D2B, PPP1R9B, FBXL7, TIE1, ZSWIM8, THSD1, CCM2L, DCHS1, ARHGEF25, ZFTA, ZCCHC24, TRIOBP, SYNM, CSPG4P5, VASH1, FLT4, SELENON, GPR146,
BAALC, RSU1P3, PPM1F, PINK1, HSD3BP5, KALRN, PGA5, SMIM10L2B, ERMAP, RP11-182J1.14, GRK5, BMS1P7, DHH, ACKR5, OR2C3, RP11-100G15.12, CSPG4P13, C14orf180, RP11-322E11.6, PRSS51, ADAM21, ADH1A, RELL1, RP11-106M3.2, BP-2171C21.2,
HAND2, HAPSTR1, KRT18P60, RP11-613H2.1, SMAD1, SNCAIP, BMS1P3, RP11-346J10.2, BCRP1, INPP5A, RP11-848G14.2, SEC22B, GBGT1, IGHE, AC010642.2, GPR79P, KIAA0040, OR8T1P, AC023908.1, WFIKKN2, RP11-404P21.9, RP11-343C2.7, GPAA1P1, OR10AB1P, ALX3,
OR5BK1P, PABPC5, PLGLA, RP11-481L19.3, HLX, XX-FW81066F1.2, RP11-231C14.6, AC009120.3, FAM151A, RP11-403P17.5, CCL27, GRIFIN, PTPRG, ARHGEF17, BMS1P21, RP11-1305N21.3, LINC02881, RAB44, SASH1, CLDN34, RP11-508N22.9, ACTC1, RP11-481L19.2, REP15, OOSP1,
TSSK1B, NUP210P3, AC090958.5, MED28P8, RP11-403I13.9, PCBP2P1, CYP4A26P, CELF6, FAM25BP, AC131097.4, PDPR, RP11-84A14.6, OR52V1P, RP13-210D15.4, PLGLB2, AC073464.7, ZNF512, FOXS1, RP11-741G21.1, RP11-690I21.3, ABHD16A, AGAP13P, AC004381.8, RP5-937E21.8, RHOXF1P1,
ENDOU, RP11-586K12.13, RP11-506K19.1, AC007272.3, AC005779.2, C14orf132, CTC-312O10.2, PALD1, SH3BP5, RP11-402G3.5, OR5BA1P, CDX1, OR5E1P, RP13-228J13.10, NIPA2P1, RP11-131M6.1, DEFB109B, REG3G, NUDT3, TRIM26BP, CCDC196, AC093063.2, AC007283.4, ENPP7P5, DPYS,
ACSM5P1, RP11-403I13.4, RP11-346M5.1, PSPC1P1, RP11-303G3.6, OR2A42, RP5-1173I20.1, HCG22, LGALS9DP, FAM74A3, UBE2Q2P16, ACR, OR5BT1P, PDZK1P1, FXYD6-FXYD2, OR52H2P, AFAP1L1, RP11-166N6.3, PLEKHM2, CTD-2649C14.1, PTP4A1P6, RP3-511B24.5, OR2A1, OR6U2P, CTC-250P20.2,
RP11-672F9.1, RAI2, IFITM4P, RP11-1281K21.2, AC055876.1, RP11-553K23.2, CYP2G1P, LAP3, RP11-266K4.1, RP11-15B24.3, RP1-172H20.4, GOLGA8M, AL450992.6, SPINK7, SIGLEC22P, RNASE2, CD99P1, ANKS1A, YTHDF3, RP11-686G8.1, RP11-113C12.4, HOXB4, SPATA20P1, ENPP7P1, GFOD3P,
RUNX1T1, AL365273.1, SEC16B, MRPL35P3, CTD-2285G11.1, NUTF2P3, RP11-727A23.8, FAM238A, TUBA3E, RP13-33H18.1, FAM25A, CADM3, CR848007.2, UNC5B, PPP1R2P1, ENPP7P3, PGBD4P3, RP11-477J21.2, RP11-1280N14.3, C5orf67, RP13-210D15.9, OR7E101P, RP11-192N10.2, ETDB, TRAK2,
BPIFA4P, RP11-644F5.15, KRTAP5-2, HMGN2P28, RP11-368M16.7, NCAPGP2, HMGN2P15, AP005242.1, LDB2, ENPP7P7, PCDHGB7, RPL23AP34, OR6E1P, AC243587.1, HMGN2P5, ENPP7P4, LY6L, RP11-184J23.2, RP11-360D2.1, AC027682.1, RP13-644M16.4, RP11-119J18.1, ANKRD20A17P, RCN1P2, RP11-141C7.2,
RP11-382B18.5, RP11-23J9.7, OR7E47P, COX7BP2, RP11-248C1.3, PFN1P4, AC018804.6, RNASE3, ZNF705A, KRT8P47, ANKRD62P1, GS1-124K5.8, AQP2, AC114737.3, UGT2B10, PDZRN3, DPPA2P4, SH3BP1, TRPV5, IRF5P1, AC018735.1, OR56B4, SPAAR, RNF186, TNNI3K,
PPP1R2P4, RP11-157L3.6, LAMA4, AC213203.1, PCBP4, RP11-576N17.3, RP11-213G2.1, TDH, VENTXP6, RP11-343C2.9, FZD4, AC073135.8, CICP6, RP11-440I14.4, CDRT15, PDPK2P, AC007875.2, RP11-605P22.1, TUBA3D, RP11-369J21.13, RP11-645C24.4, MYH7, RP11-274B21.13, CH17-385C13.2, RP11-402G3.3
